# 17690704-SuppTable1

Organism: Homo sapiens
Source: Harmonizome dataset GeneSigDB Published Gene Signatures
Set type: PubMedID
Association: gene-PubMedID associations by PubMedID of publication reporting gene signature
Measurement: association by data aggregation

Genes (8):
- RAP2C (RAP2C, member of RAS oncogene family)
- HMGB3 (high mobility group box 3)
- ZNF275 (zinc finger protein 275)
- SPANXC (SPANX family member C)
- SPANXA2 (SPANX family member A2)
- VMA21 (vacuolar ATPase assembly factor VMA21)
- HTATSF1 (HIV-1 Tat specific factor 1)
- FAM50A (family with sequence similarity 50 member A)

Study: PMID:17690704
Link: http://genesigdb.org/genesigdb/signaturedetail.jsp?signatureId=17690704-SuppTable1
